# regulation of oxidoreductase activity

Organism: Homo sapiens
Source: Harmonizome dataset GO Biological Process Annotations 2015
Set type: biological process

Any process that modulates the frequency, rate or extent of oxidoreductase activity, the catalysis of an oxidation-reduction (redox) reaction, a reversible chemical reaction in which the oxidation state of an atom or atoms within a molecule is altered. One substrate acts as a hydrogen or electron donor and becomes oxidized, while the other acts as hydrogen or electron acceptor and becomes reduced. (Gene Ontology, GO_0051341)

Genes (74):
- NOSTRIN (nitric oxide synthase trafficking)
- NOS1AP (nitric oxide synthase 1 adaptor protein)
- GZMA (granzyme A)
- SNCA (synuclein alpha)
- PRKG2 (protein kinase cGMP-dependent 2)
- ABL2 (ABL proto-oncogene 2, non-receptor tyrosine kinase)
- MT3 (metallothionein 3)
- SLAMF8 (SLAM family member 8)
- CYP27B1 (cytochrome P450 family 27 subfamily B member 1)
- WASL (WASP like actin nucleation promoting factor)
- LRRK2 (leucine rich repeat kinase 2)
- DNM2 (dynamin 2)
- DRD5 (dopamine receptor D5)
- PARK7 (Parkinsonism associated deglycase)
- RIPK3 (receptor interacting serine/threonine kinase 3)
- DHFR (dihydrofolate reductase)
- INS (insulin)
- IL1B (interleukin 1 beta)
- CAV3 (caveolin 3)
- EDN1 (endothelin 1)
- EDN2 (endothelin 2)
- HSP90AA1 (heat shock protein 90 alpha family class A member 1)
- NOS3 (nitric oxide synthase 3)
- PTS (6-pyruvoyltetrahydropterin synthase)
- FTMT (ferritin mitochondrial)
- TERT (telomerase reverse transcriptase)
- HP (haptoglobin)
- POR (cytochrome p450 oxidoreductase)
- CAV1 (caveolin 1)
- ABL1 (ABL proto-oncogene 1, non-receptor tyrosine kinase)
- GCH1 (GTP cyclohydrolase 1)
- ECSIT (ECSIT signaling integrator)
- KRAS (KRas proto-oncogene, GTPase)
- LYPLA1 (lysophospholipase 1)
- PTK2B (protein tyrosine kinase 2 beta)
- ACVR2A (activin A receptor type 2A)
- CDH3 (cadherin 3)
- AGTR1 (angiotensin II receptor type 1)
- NPR3 (natriuretic peptide receptor 3)
- NOSIP (nitric oxide synthase interacting protein)
- HDAC6 (histone deacetylase 6)
- CCS (copper chaperone for superoxide dismutase)
- GCHFR (GTP cyclohydrolase I feedback regulator)
- DAOA (D-amino acid oxidase activator)
- IL13 (interleukin 13)
- HTR2B (5-hydroxytryptamine receptor 2B)
- FXN (frataxin)
- GDNF (glial cell derived neurotrophic factor)
- VDR (vitamin D receptor)
- ATP7A (ATPase copper transporting alpha)
- CNR2 (cannabinoid receptor 2)
- IFNG (interferon gamma)
- HIF1A (hypoxia inducible factor 1 subunit alpha)
- GFI1 (growth factor independent 1 transcriptional repressor)
- SZT2 (SZT2 subunit of KICSTOR complex)
- NOD2 (nucleotide binding oligomerization domain containing 2)
- TERF2 (telomeric repeat binding factor 2)
- AGTR2 (angiotensin II receptor type 2)
- TNF (tumor necrosis factor)
- GLA (galactosidase alpha)
- ZDHHC21 (zDHHC palmitoyltransferase 21)
- ATP2B4 (ATPase plasma membrane Ca2+ transporting 4)
- SPR (sepiapterin reductase)
- AKT1 (AKT serine/threonine kinase 1)
- CNR1 (cannabinoid receptor 1)
- FCER2 (Fc epsilon receptor II)
- OXA1L (OXA1L mitochondrial inner membrane insertase)
- FGF23 (fibroblast growth factor 23)
- SCARB1 (scavenger receptor class B member 1)
- APOE (apolipoprotein E)
- EGFR (epidermal growth factor receptor)
- RFK (riboflavin kinase)
- AGT (angiotensinogen)
- NFKB1 (nuclear factor kappa B subunit 1)

Link: http://amigo.geneontology.org/amigo/term/GO:0051341
